Organism: Homo sapiens
Source: MSigDB 2026.2.Hs, Human Phenotype Ontology

Members (6):
CCM2 CYP11A1 LIPA PDCD10 PIK3CA KRIT1

Gene set: HP_ADRENAL_CALCIFICATION
Adrenal calcification. Calcification within the adrenal glands. [https://orcid.org/0000-0002-0736-9199]
Exact source: HP:0010512
